GO term: alpha-sialidase activity
Species: Macaca mulatta
Database: Gene Ontology annotations
Description: Catalysis of the hydrolysis of alpha-glycosidic linkages in oligo- or poly(sialic) acids.
Identifier: GO:0016997
Parent terms: is a hydrolase activity, hydrolyzing O-glycosyl compounds
Child terms with annotated genes: exo-alpha-sialidase activity (4)
Aspect: molecular function
Evidence codes: IEA electronic annotation

Genes annotated directly (1):
- NEU3 (neuraminidase 3): enables, IEA

Further genes annotated to more specific terms (3):
- NEU1 (neuraminidase 1)
- NEU2 (neuraminidase 2)
- NEU4 (neuraminidase 4)
